Organism: Homo sapiens
Source: Enrichr library Enrichr Users Contributed Lists 2020
Set type: gene lists contributed by users
Resource: https://maayanlab.cloud/Enrichr

Genes (170):
ACOT4, ACSL1, ADCY3, ADORA2B, AIFM2, ARRDC3, ATG101, BAG3, BYSL, BZW1, CCDC86, CCNL1, CD164, CDK17, CDKN1A, CDR2L, CHST8, CITED1, CLTC, CNNM2, COPB1, COQ10B, CRY1, CSNK1A1, DDIT4,
DGAT1, DGKE, DLX3, DNAJA4, DNAJC27, DUSP4, DUSP5, EEF1E1, EGLN3, EID3, EIF4E, ELAVL1, EPO, EPS8, ERCC6, ERICH6, ESF1, ETF1, FAR1, FFAR4, FOSL1, FUBP1, GAB2, GAB4, GADD45G,
GALNT2, GAPDH, GCNT2, GDA, GOLPH3, GPCPD1, GPRC5A, GREB1, GRWD1, GTPBP4, HAS1, HCCS, HEATR1, HELZ2, HMOX1, HPX, HSP90AA1, HSP90AA4P, HSPH1, IGSF6, IL11, IL13RA1, IL33R, IL6, ISG20,
JMJD6, KCNK10, KCNK5, KLB, KLF4, KRT19, LAMB1, LGALS3, LIMK1, LRRC32, LRRFIP1, MAPKAPK2, METAP1, MOSPD1, MTHFD1L, MTSS1, NAA15, NCALD, NCOA4, NF1, NFIL3, NMD3, NOC3L, NOP2, NR4A3,
NUS1, OLR1, PAX9, PDE4D, PDPN, PENK, PFKFB3, PI15, PIM3, PPAN, PPAN-P2RY11, PPP2CA, PRDM16, PRKX, PRKY, PTAR1, PTPRN, PTX3, RABGEF1, RANBP2, RBM12, RNF217, RNF4, RPL37, RPL9,
RREB1, RRP12, SAT1, SAV1, SCYL2, SDC4, SEMA3G, SEMA4B, SGK2, SH3PXD2B, SHB, SLC10A6, SLC16A1, SLC16A3, SLC25A51, SLC25A52, SLC4A4, SMAD3, SMNDC1, SPRED1, SPRED2, SQLE, STAMBPL1, STC1, TCERG1,
TEAD1, TGM2, THBD, TICAM1, TLE3, TLL1, TMA16, TMED5, TPCN2, TRIB1, TRIM25, TRMT5, TRPC1, TSC22D1, TSKU, TTC39B, UCP1, USP33, WDR73, XYLT1

Gene list: Lipolysis 2
